# PMC10380296__F6

Organism: Homo sapiens
Source: Harmonizome dataset PFOCR Pathway Figure Associations 2024
Set type: pathway
Association: protein-pathway associations extracted from figures in published literature
Measurement: association by literature curation

Transcriptional Modulation Reveals Physiological Responses to Temperature Adaptation in Acrossocheilus fasciatus (Pathway Figure Optical Character Recognition, )

Genes (8):
- ALDOA (aldolase, fructose-bisphosphate A)
- CYC1 (cytochrome c1)
- EGF (epidermal growth factor)
- EPO (erythropoietin)
- GLA (galactosidase alpha)
- LDHA (lactate dehydrogenase A)
- PDK1 (pyruvate dehydrogenase kinase 1)
- POR (cytochrome p450 oxidoreductase)

Study: PMC10380296
Link: https://pfocr.wikipathways.org/figures/PMC10380296__F6.html
